protein/peptide accumulation: premature
Saccharomyces cerevisiae S288C, Saccharomyces Genome Database phenotype annotations

Abundance of a specified peptide/protein; production to a certain level.

Genes whose perturbation gives this phenotype (2):
- WHI5 (transcriptional repressor WHI5): null, classical genetics, alpha factor block release, Cln2p expression is accelerated by ~10 min. in synchronized cells released from a G1 phase arrest; e PMID:38231863
- CLN3 (cyclin CLN3): activation, classical genetics, alpha factor block release, accelerated expression of Cln2p in synchronized cells released from a G1 phase arrest PMID:38231863; activation, classical genetics, alpha factor block release, advanced expression of Cln2p in MET25pr-CLN2 expressing synchronized cells released from a G1 phase  PMID:38231863; overexpression, classical genetics, alpha factor block release, accelerated expression of Cln2p in YPK1pr-CLN2 synchronized cells released from a G1 phase arrest; G PMID:38231863
